RGP1 (Saccharomyces cerevisiae): relations recorded in curated interaction databases

RGP1 interacts with ADH1 (IntAct) [PMID 16429126]; BMS1 (IntAct) [PMID 16429126]; CCR4 (BioGRID) [PMID 29158339]; NAB2 (BioGRID) [PMID 19840948]; NOB1 (IntAct) [PMID 16429126]; PNO1 (IntAct) [PMID 16429126]; PTK2 (BioGRID) [PMID 16319894]; RCL1 (IntAct) [PMID 16429126]; RIC1 (IntAct/BioGRID) [PMID 10990452, 16429126, 16554755]; RPS13 (IntAct) [PMID 16429126]; RPS3 (IntAct) [PMID 16429126]; RPS5 (IntAct) [PMID 16429126]; RRP12 (IntAct) [PMID 16429126]; SSA1 (IntAct) [PMID 19536198]; UTP20 (IntAct) [PMID 16429126].
RGP1 is in a complex with RIC1 (IntAct) [PMID 14681455].